# trans-synaptic signaling by endocannabinoid, modulating synaptic transmission

Organism: Macaca mulatta
Source: Gene Ontology annotations
Aspect: biological process
Evidence codes: IEA electronic annotation

Cell-cell signaling between presynapse and postsynapse, via the release and reception of endocannabinoid ligands, that modulates the synaptic transmission properties of the synapse.

Genes annotated directly (2):
- CNR2 (cannabinoid receptor 2): involved in, IEA
- F2R (coagulation factor II thrombin receptor): involved in, IEA

Identifier: GO:0099553
Parent terms: is a trans-synaptic signaling by endocannabinoid; is a trans-synaptic signaling by lipid, modulating synaptic transmission
